IM-9
Homo sapiens, Harmonizome dataset GDSC Cell Line Gene Expression Profiles

Human B lymphoblastoid cell line (from patient with multiple myeloma); established from the bone marrow of a woman with multiple myeloma in 1967. Although derived from the blood of a patient with multiple myeloma, this line has been shown to be an EBV-transformed B lymphoblastoid cell line. (BRENDA Tissue and Enzyme Source Ontology, BTO_0002897)

Set type: cell line
Association: gene-cell line associations by differential expression of gene across cell lines
Measurement: gene expression by microarray

High expression (255):
DTNB, MBD5, ENTPD1, TNFSF11, DNASE1L3, ELK1, AGPAT5, CXCL10, CFP, GRAP2, GPR183, PCDH11X, OSBPL9, GUCY1B1, PPBPP2, SLC12A6, RGS6, TLR7, ATP10D, GHR, UGT2B17, CD300A, TNNI3K, TACC1, GPR15,
RS1, CDK5R1, MAT1A, TTF2, FCER2, TLR1, EMID1, CD53, MSL3, FCER1A, IL16, IL18R1, STK38L, CD40, STX11, KLK1, EBI3, CCL5, FGR, SOHLH2, SLC2A5, IGHV1-69, CD48, PLEK, HLA-DOA,
SKAP1, CPOX, ADAM21, CR2, PIK3R5, GEMIN8, LAMP3, SAMSN1, P2RY10, CKLF, UBE2E1, STAP1, CAMK4, ADPRH, PILRA, ERAP1, PRKCH, HCK, IGHD, PPY2P, CDON, DENND2D, GVINP1, CYTIP, SLAMF1,
FCGR2B, CCL22, TEX12, ZNF235, CAMK2D, FCGR2C, PCDHGB6, PIGP, BANK1, ALOX15, IL18RAP, UFL1, FAS, NCF2, TANK, RASA1, SIDT1, EXOC6B, IL7, ROBO4, ATP6V0A2, EEF1B2, PPCDC, ITSN2, B2M,
LMAN1L, PIK3R1, ITGB7, CFLAR, RAB27A, HSD17B8, PELI1, TRAF3IP3, SCYL3, IL3RA, POMP, UQCRH, LAP3, ZMAT3, RPL35, TRIM5, CD80, PDLIM1, MRM1, MBD1, CTBS, GPSM3, ATP5PB, MEF2C, CCL4,
NOD2, SP2, LPXN, SPAG11B, TLR6, EVI2B, FSCN2, LPGAT1, SEC61B, HK3, TRIM22, RAP1A, HTRA2, FAM13C, HHLA1, HSP90B1, CYP4F2, GIMAP6, OLAH, RNASE6, TNFRSF13B, ARPC5, LTA, SP110, ADGRV1,
SLCO5A1, HLA-DRA, AHSA2P, SLC39A8, PRO2964, PPA1, SSR1, ACADM, PHC3, UPB1, DYM, DDX4, OXA1L, CXCL9, PTK2B, CBX7, UGT2B15, RDH8, CRLF2, CCR7, CRYBB3, COX5A, HTR2C, HLA-DRB6, CRYBG1,
LSM6, RGS1, SATL1, SIGLEC5, ISCU, PAX4, PPP1R16B, MANF, RPL10A, FASTKD1, GABRG2, ATP5F1A, ABCB4, TNFSF14, SMARCA2, COX7A2L, ZBTB32, SELE, FBXW7, CD58, PTAFR, CYLD, ABCD2, TRPV2, APOBEC3F,
MLH1, MAG, CCNB1IP1, TMED5, POPDC2, SPCS2, RHOH, MMRN1, SLAMF7, SLC15A3, LENEP, MBD2, CD69, CASP1, TRA, PLCL2, OPRL1, TUBA8, ALOX5AP, VASH2, LGTN, TNFRSF17, FCMR, PTENP1, SLC13A1,
HLA-DPA1, NSA2, IL15, RPS23, SLC6A11, MAP3K5, FNBP1, PNOC, ZC3H7A, OBSCN, COMMD8, PLCG2, CBLB, MAGEA10, BTG4, GRAP, HS3ST3A1, NCAM2, LY86, JADE3, AICDA, COPB1, ZNF442, GMPPB, ASCC3,
MDH1, MFN1, CACNG5, IGKC, JCHAIN

Low expression (115):
- BAIAP2 (BAR/IMD domain containing adaptor protein 2)
- ARFGAP1 (ARF GTPase activating protein 1)
- SMAD6 (SMAD family member 6)
- BCORL1 (BCL6 corepressor like 1)
- VEZF1 (vascular endothelial zinc finger 1)
- PSD3 (pleckstrin and Sec7 domain containing 3)
- TCF7L2 (transcription factor 7 like 2)
- SREBF1 (sterol regulatory element binding transcription factor 1)
- SFXN3 (sideroflexin 3)
- CTSD (cathepsin D)
- DMPK (DM1 protein kinase)
- ZNF408 (zinc finger protein 408)
- SLCO3A1 (solute carrier organic anion transporter family member 3A1)
- GPR153 (G protein-coupled receptor 153)
- PIAS3 (protein inhibitor of activated STAT 3)
- ITGA5 (integrin subunit alpha 5)
- SLC2A4RG (SLC2A4 regulator)
- APLP2 (amyloid beta precursor like protein 2)
- FAM8A1 (family with sequence similarity 8 member A1)
- CLCN2 (chloride voltage-gated channel 2)
- FLNB (filamin B)
- MC1R (melanocortin 1 receptor)
- ITM2B (integral membrane protein 2B)
- MYO10 (myosin X)
- KCTD2 (potassium channel tetramerization domain containing 2)
- LIN7B (lin-7 cell polarity scaffold B)
- SIRT4 (sirtuin 4)
- HEBP1 (heme binding protein 1)
- NCDN (neurochondrin)
- TUFT1 (tuftelin 1)
- MECP2 (methyl-CpG binding protein 2)
- ARHGAP11A (Rho GTPase activating protein 11A)
- CEP170B (centrosomal protein 170B)
- RAB5C (RAB5C, member RAS oncogene family)
- CDK11B (cyclin dependent kinase 11B)
- KLC2 (kinesin light chain 2)
- DIO2 (iodothyronine deiodinase 2)
- NFIL3 (nuclear factor, interleukin 3 regulated)
- PRKCA (protein kinase C alpha)
- KATNIP (katanin interacting protein)
- DIP2C (DIP2 acetate--CoA ligase C (putative))
- BMP6 (bone morphogenetic protein 6)
- RAB11FIP5 (RAB11 family interacting protein 5)
- NECTIN2 (nectin cell adhesion molecule 2)
- RAB13 (RAB13, member RAS oncogene family)
- STX1A (syntaxin 1A)
- TUBB3 (tubulin beta 3 class III)
- KRAS (KRas proto-oncogene, GTPase)
- LAMA5 (laminin subunit alpha 5)
- MID1 (midline 1)
- STRN4 (striatin 4)
- RAB2A (RAB2A, member RAS oncogene family)
- ABCD1 (ATP binding cassette subfamily D member 1)
- PICALM (phosphatidylinositol binding clathrin assembly protein)
- MAD2L1BP (MAD2L1 binding protein)
- OLR1 (oxidized low density lipoprotein receptor 1)
- WWC1 (WW and C2 domain containing 1)
- DIRAS3 (DIRAS family GTPase 3)
- DAG1 (dystroglycan 1)
- SMTN (smoothelin)
- CUX1 (cut like homeobox 1)
- ASB13 (ankyrin repeat and SOCS box containing 13)
- RCN3 (reticulocalbin 3)
- RNF10 (ring finger protein 10)
- CHST8 (carbohydrate sulfotransferase 8)
- KIAA0485
- E2F3 (E2F transcription factor 3)
- DYNC1H1 (dynein cytoplasmic 1 heavy chain 1)
- ZNF532 (zinc finger protein 532)
- SVIL (supervillin)
- MYBL1 (MYB proto-oncogene like 1)
- RCAN3 (regulator of calcineurin 3)
- PTPA (protein phosphatase 2 phosphatase activator)
- CKB (creatine kinase B)
- YTHDF1 (YTH N6-methyladenosine RNA binding protein F1)
- PKN2 (protein kinase N2)
- PDGFB (platelet derived growth factor subunit B)
- BZW2 (basic leucine zipper and W2 domains 2)
- EIF4G1 (eukaryotic translation initiation factor 4 gamma 1)
- ANKMY2 (ankyrin repeat and MYND domain containing 2)
- ZBTB39 (zinc finger and BTB domain containing 39)
- LCMT1 (leucine carboxyl methyltransferase 1)
- AP2M1 (adaptor related protein complex 2 subunit mu 1)
- ERI3 (ERI1 exoribonuclease family member 3)
- PRKCI (protein kinase C iota)
- FBXL18 (F-box and leucine rich repeat protein 18)
- GGNBP2 (gametogenetin binding protein 2)
- TNPO1 (transportin 1)
- PPP1R26 (protein phosphatase 1 regulatory subunit 26)
- ACIN1 (apoptotic chromatin condensation inducer 1)
- RYK (receptor like tyrosine kinase)
- WWP2 (WW domain containing E3 ubiquitin protein ligase 2)
- IFT70A (intraflagellar transport 70A)
- GPRASP1 (G protein-coupled receptor associated sorting protein 1)
- TSC22D1 (TSC22 domain family member 1)
- UBXN6 (UBX domain protein 6)
- SNX9 (sorting nexin 9)
- PLCB4 (phospholipase C beta 4)
- PATJ (PATJ crumbs cell polarity complex component)
- TPD52L2 (TPD52 like 2)
- ASPH (aspartate beta-hydroxylase)
- ROGDI (rogdi atypical leucine zipper)
- ZKSCAN8 (zinc finger with KRAB and SCAN domains 8)
- PIGT (phosphatidylinositol glycan anchor biosynthesis class T)
- SIK1 (salt inducible kinase 1)
- IRS1 (insulin receptor substrate 1)
- MTOR (mechanistic target of rapamycin kinase)
- SP4 (Sp4 transcription factor)
- BIN1 (bridging integrator 1)
- CXADR (CXADR cell adhesion molecule)
- MTCL1 (microtubule crosslinking factor 1)
- MLXIP (MLX interacting protein)
- SLC22A14 (solute carrier family 22 member 14)
- ARHGAP35 (Rho GTPase activating protein 35)
- THOC6 (THO complex subunit 6)
